Organism: Homo sapiens
Source: Biocyc, Enrichment Map gene sets

Genes (5):
- GSTA3 (glutathione S-transferase alpha 3)
- GSTA5 (glutathione S-transferase alpha 5)
- GSTA4 (glutathione S-transferase alpha 4)
- GSTA1 (glutathione S-transferase alpha 1)
- GSTP1 (glutathione S-transferase pi 1)

Pathway: 4-hydroxy-2-nonenal detoxification
Identifier: PWY-7112
